ACP1
Homo sapiens, miEAA, miRTarBase mature

microRNAs (22):
hsa-miR-3650, hsa-miR-6513-3p, hsa-let-7f-1-3p, hsa-miR-4666a-3p, hsa-miR-300, hsa-miR-381-3p, hsa-miR-3115, hsa-miR-609, hsa-miR-595, hsa-miR-371a-5p, hsa-miR-6868-3p, hsa-let-7a-3p, hsa-miR-98-3p, hsa-miR-4455, hsa-miR-6772-5p, hsa-miR-151a-3p, hsa-let-7b-3p, hsa-miR-205-5p, hsa-miR-5680, hsa-miR-648, hsa-miR-25-3p, hsa-miR-6882-5p
